Transcription factor: ZNF740 (zinc finger protein 740)
Organism: Homo sapiens
Source: ChEA3, ReMap ChIP-seq library
Content: genes near the strongest ChIP-seq peaks of the factor, merged over experiments

Putative targets (1446):
MIDN, ATP5F1D, CIRBP, LINC01977, CBARP, CBX8, ZBTB7B, CIRBP-AS1, CXXC5-AS1, CXXC5, HOXB3, HOXB6, ZBTB7A, CBX4, HOXB8, NFIC, LENEP, HOXB5, R3HDM4, KISS1R, ARID3A, TNS2, HOXB-AS2, HOXB4, MIR10A,
FAM174C, HOXB9, MIR6757, HOXB-AS3, BBC3, MIR3190, KDM6B, HOXB-AS4, HOXB2, USF2, HOXB-AS1, TMEM88, MIR196A1, CYB5D1, BCL3, PBX2, TLE2, HOXB7, MIR6088, CNN2, SKIDA1, MLLT10, AGER, MIR1199, MISP3,
ABCA7, FLAD1, MIR8085, GPSM3, CCDC106, RNU6-2, ZCWPW1, C19orf67, TMEM259, MEPCE, MIR6833, SPESP1, RNF5, ANP32A, HNRNPL, HAMP, TRIM8, AGPAT1, ZFP36L2, RNU6-9, MED16, LINC01126, SAMD1, ZNF581, RREB1,
ZNF580, ZEB2, PALM3, ASIC4, CHD4, LINC01089, SETD1B, RHOF, MIR6721, ZNF784, ZEB2-AS1, ERF, ORAI3, ZNF865, PHF21A, MIR661, ISOC2, SPRYD3, TLE5, FIZ1, EGFL8, ZNF653, PPT2-EGFL8, ZNF524, DCST2,
DCST1, PPT2, PRRT1, ACTB, CCDC9, MIR4492, HEXIM2, PPP1R35, DENND4B, HMGA1, U2AF2, FBXL19-AS1, RAB3A, FBXL19, ZNF628, LSR, SETD1A, AHDC1, MIR6835, RN7SL833P, SYNGAP1, TNRC18, UPK2, BCL9L, CHD3,
SSBP4, CUTA, HEXIM1, NAA38, HOXB1, MIR7974, CNN1, NR2F6, ISYNA1, CIC, EFNA2, MIR6782, ATXN7L3, NEMP1, NAB2, SNORD42B, SNORD4A, SNORD42A, SNORD4B, NEK8, GSK3A, RPL23A, TLCD1, MPV17L2, UBTF,
PHF19, RAB34, ECSIT, FOSB, GMPPA, ZNF579, ELAVL3, CDK6, LCORL, CTCF, MAG, SMIM29, PTPN12, CBX3, ADNP-AS1, KAT6B, ANP32B, ADNP, HNRNPA2B1, QKI, CAHM, MIR4258, KDM5B, SPRED2, RND2,
CTDSP1, VAT1, PHF1, HES1, PPP1R9B, KCNH2, JADE1, ZBTB4, ARHGAP45, POLR2A, NAT14, LINC01798, PCGF2, HIVEP1, PCAT6, RN7SL688P, MIR5004, SLC35G6, PLCD3, LRRC27, STK32C, MIR26B, IRF2BP2, NANOS3, METRN,
ANTKMT, ACBD4, PROCA1, CKS1B, MIR365A, LMO4, FSCN1, DBP, CDC37, MBD6, BABAM1, DDIT3, PSMB3, MPG, RHBDF1, SHC1, BST2, CCDC194, BISPR, MVB12A, MIR23A, FKBPL, ATF6B, MIR27A, GRIN3B,
TLE3, POGZ, ZFP36, MIR24-2, CDC25C, MIR616, MIR193B, PDE4A, MAP1A, TP53BP1, SSC5D, CA11, CBX2, MIR4530, CBLC, TBC1D10C, GATAD2B, NME4, RNU6-866P, MIR193BHG, MIR4312, HAGHL, CCDC78, SHKBP1, PLEKHG2,
PUM1, GATA1, REM2, SSBP3, RAB1B, RNA5SP440, SHISA7, SGCA, FBXL16, ZNF385A, RNU6-1238P, FKRP, MIR1915HG, PLEC, CISD3, IL27RA, SSRP1, STRN4, CRTC2, SNORD3J, HOXC4, FKBP8, SHFL, DECR2, MIR1915,
ECH1, CRB3, LMNA, P2RX3, RN7SL215P, MIR3652, PHF23, PIDD1, SLC25A22, PANO1, RPLP2, SNORA52, PNPLA2, CRACR2B, HSP90B1, LINC02086, NHERF2, TUBA4B, SLC25A23, SLC12A9, MEX3A, EPHB4, DVL2, GRIN2D, TRAF4,
DAXX, CLCF1, LRRC4B, MSMP, KDM3B, PGAP6, KLF16, NDST2, CARNS1, DSTYK, GABARAP, FTL, TUFM, MIR4721, SH2B1, HDAC6, ANKLE1, CNIH2, RLN3, KDELR1, ERCC1, EGFL7, ABHD14A, ZFTRAF1, PALM,
ZBTB22, KIFC2, HOXC8, ATXN2L, HNRNPF, FAM53C, RN7SL750P, ATG2A, MIR6749, MIR6750, MIR194-2HG, MIR194-2, MIR192, EHD1, PPP2R5B, IBA57, IBA57-DT, ALAD, PCBP4, RNU6-236P, MIR4726, USHBP1, CNOT12, MIR126, MIR324,
DLG4, ABHD14A-ACY1, MIR6758, RPS6KB2, MIR1538, ACADVL, PPP1CA, NFAT5, RGP1, GBA2, ENO3, S1PR2, DNMT1, MIR4322, KEAP1, STAT5A, CDC42, CD151, PFN1, WDR24, NUDT18, MIR181C, MIR4648, LTBP4, ELOF1,
DOK1, ZNF627, MIR181D, MIR6737, PPP1R14A, AUP1, RALGDS, MLLT6, TNXB, ZSWIM8-AS1, IFI35, VPS37B, MGAT4B, HTRA2, LOXL3, SQSTM1, HOXC-AS1, CYB5R1, YIF1A, TMUB2, TAPBP, RNU6-29P, C9orf43, RPS6KB2-AS1, NOL4L-DT,
HRC, AGRN, MED29, ASB16-AS1, RNY4, ACY1, NOS3, ABHD14B, CUX1, PAF1, MIR1181, POLE3, JMJD8, ELL, LRRC25, HOXC-AS2, MIR629, LINC01635, TSC2, TRPM4, APOM, BAG6, NTHL1, DENND1C, MIR4672,
ABHD17A, DCST1-AS1, TMCC2, FLNC, DAND5, ZNF687, DQX1, GPR84, PTPRCAP, POLR3K, NOL4L, STAT5B, LINC00339, STUB1, HOXC9, OCEL1, MDK, PRCC, LBHD2, GJC2, SNRNP25, RHBDL1, PIPOX, SPINT2, TMEM151A,
TUBA4A, GLB1L, CEND1, TSHZ1, STK16, CRTC1, WNK1, DYRK1A, ZNF512B, PPP2R1A, CHCT1, TAOK1, MIR4523, TCAF1, ZFP91, ZFP91-CNTF, ADIPOR1, CHRM4, GTF2IRD1, CMIP, MED13L, PATZ1, PIAS4, AKIRIN1, ORC4,
EP300, MIR1281, HIF1A-AS1, HIF1A, PRR12, APTX, DNAJA1, HMX3, MIR3917, CEP170, ITPR3, SUMO1, ZMYM2, TRIB2, KANK2, MBD5, TSPOAP1, ILRUN, WDR43, UBE2R2, CTBP2, TCF7L2, C6orf47-AS1, AFF4, TMEM256,
TMEM256-PLSCR3, PRPF38B, ANKRD17, MATN1-AS1, ELF2, CREBBP, PCF11, CTCFL, RAP2C-AS1, ZFX-AS1, ZFX, FBXO11, NLGN2, ZBTB18, DNAJB2, MAZ, CLTC, ZFAT, LINC01521, KMT2A, ZNF367, MRPL24, SLC25A11, ARID2, TEX9,
JUND, POU2F1, PICALM, EXOC3L4, TRIB1, FLNC-AS1, P3H1, C1orf50, ATP13A3-DT, GTF2I, PHF12, BRWD3, ATP6V1F, STMN1, UBE2R2-AS1, PRAME, MIR5188, RNF167, HSD11B2, HAUS8, MYO9B, GATA2, KDM2B, UNC13A, RCOR3,
SKIL, SDCCAG8, HLA-DMA, LPXN, MIR3188, ZNF526, METRNL, NIPBL, N4BP2, MIR4734, BRD2, H3-3A, RFX7, RPL19, MAP1B, DEDD2, JUP, SEMA4C, PTGR3, POMT1, NOSIP, SMAD7, E2F3, MIR6853, STAG2,
CARHSP1, FOXH1, CACNB1, MIR4761, MIR4688, SLC11A1, HUWE1, MEIS2, TLN1, PIEZO1, EIF5A, PCNX4, FHIP2B, CREB3, C6orf47, GDF11, RAP2C, USP9X, VASP, CITED2, H4C8, LINC01237, AK1, KLC2, LYL1,
ZFP36L1, MAPK11, MED24, RNU4-34P, CRB2, RNU6-502P, MIR142, BAIAP2, CDC42EP1, MTA2, PDGFA, GADD45GIP1, LPAR5, BAIAP2-DT, ZBTB12, EHMT2, C2, CASZ1, MAP3K12, MTX1, SNAI1, CCDC85B, PHLDB3, CCND2-AS1, CCND2,
MEF2D, FIBP, THBS3, IFI30, INSRR, GLI1, UBC, LRP10, BRAT1, CILP, SRCIN1, PPP3R1, CDC42-IT1, HCG11, GATA2-AS1, NUP153, NFATC3, PPP1R16A, ELP5, ZSWIM8, UFSP1, CIAO3, RPL29, TONSL, MGAT1,
RPL27, POLR2L, ADSS1, HSPA1L, HSPA1A, BAX, TMEM198, F2RL3, TARBP2, ACHE, LRCH4, TSPOAP1-AS1, CHPF, MIR196A2, BHLHE40-AS1, CSNK2B, TSPAN4, HDHD3, MRPL34, IGFBP6, VIL1, ST3GAL2, CACNA1H, BHLHE40, GYS1,
RUVBL2, IQCE, RN7SL219P, SPACDR, TUT1, MATN1, ASB7, SPAG7, GPANK1, LINC01413, CTDNEP1, MIR4647, CREB3L4, FBXO24, REXO1, LINC02181, TFAP4, RINL, THRA, ZNF395, CCDC57, LINS1, MNT, INHBE, RN7SL444P,
PRRT2, SLC16A3, KLF9, FXYD7, FLNA, WDR18, PPM1N, HOXC6, PRKD2, RNU7-21P, SUOX, IRF1, SLC35B2, MIR6864, RHOT2, CDC42SE1, GABPB2, RPS15, PI4KB, NHLH1, ISG15, PLXND1, APC2, SETD5, IKZF4,
MIR6865, ELOVL5, FZD2, HR, RN7SL429P, CSNK1G2, TUBB, GP1BA, SLC25A36, SLC39A1, NUMBL, LGI4, HSP90AB1, EPN1, FXYD5, HES4, HDAC5, PTPRF, IER2, STX10, IQCN, THUMPD3-AS1, GRINA, AKAP9, AGAP2,
ROM1, FBXL18, SCARNA21, RN7SKP239, EML3, TONSL-AS1, VAPB, TLX2, MIR4736, GPS2, TBXAS1, MIR6832, LDB1, PPRC1, CATSPERH, NFIX, TNNI3, TNNT1, VPS51, ISG20L2, DPF1, FCHSD1, MDC1, RPL18, C6orf136,
CORO1B, METTL27, METTL25B, LINC02213, MIR1229, MAML2, MIR1260B, ATP6V1G2-DDX39B, DDX39B, SNORD84, SNORD117, DDX39B-AS1, NFKBIL1, TRMT1, NACC1, MIR92B, HIPK2, SCARNA11, MLLT11, SPHK2, TUT4, SNORD62B, MIR3619, TSPAN31, GPR62,
ERN1, NRARP, TPM4, MIR6893, KXD1, CISH, MAPKAPK3, HOXC5, RAD23A, ATP5MC1, RPS12, PUSL1, SERTAD1, UBE2Z, ZNF496, NIBAN2, SLC18B1, ATP6V1G2, SNHG25, SPRY4-AS1, SNORD104, LINC00184, NR4A2, PRX, ACAP3,
CHCHD1, SNORA50C, RN7SL311P, MUC1, TAC4, MAP2K7, OCRL, SPRY4, PLVAP, SMARCA1, SNORD101, MISP, PCOLCE, VEZF1, SAMD14, FXYD1, TMEM161A, NELFCD, MIR9-3HG, ENG, PCGF1, COX17, ITGA5, HSPA1B, HSD3B7,
GIGYF1, NINJ1, PCOLCE-AS1, NPW, RTN2, MIR6787, DCTN2, PLSCR3, MARCHF9, SCAF4, FMC1-LUC7L2, MRPL28, ZNF598, ABALON, MIR615, SRSF1, FOSL1, XPNPEP2, PRR19, RNU6-178P, LINC01855, FGR, BSG, COPA, ARHGAP9,
UBE2I, BCL2L1, RAB8A, GPHA2, PAGR1, NCSTN, ZBTB9, IMPDH1, PRSS57, SAP25, EMD, IL24, PPFIA3, MIR6727, SNORD62A, LINC02354, NSD3, SPATS2, PPFIA1, EIF4B, SNORD100, IGF2R, RNU6-23P, DNM1P35, RFX5,
SAMD10, C19orf73, PPP1R3E, HOMEZ, BCL2L2, CDK4, GUK1, BCL2L2-PABPN1, ZNF672, LIN9, RTP5, HMGN4, LUC7L2, SMAD4, LY6G5B, ZNF692, MXI1, SNORA33, FLOT1, MIR6515, KAZALD1, DAZAP2, RARA-AS1, CD81-AS1, RBP5,
C1RL, RNU6-485P, CLSTN3, ADAM15, LINC01569, MUL1, MAPK12, IER3-AS1, GZMM, AGAP3, DNAJC22, POU6F1, LRP1, INAFM1, GIPR, SCAMP4, CCDC163, MMACHC, PRRG2, ADAT3, LINC00847, RNU6-195P, PERM1, CCR10, CNTNAP1,
NRTN, CAMK2N1, SRXN1, PLEKHH3, CTSW, NPFF, RNU6-686P, MIR3132, ANKRD39, FMC1, VPS28, PRPF6, HEIH, ATP1B2, MIR3189, RN7SL836P, SAT2, ANKRD23, LSM2, MIR9-3, CALR, RN7SL200P, HOXC-AS3, MCCD1, C1RL-AS1,
CAMTA2, GNB2, ATP13A3, ANGPTL6, PAFAH1B3, RN7SL752P, E2F2, TSSC4, PRDX1, HOXC10, GDF15, PPM1F, GMFG, ZFPL1, HMGN1, EML2, SAMD4B, RNY4P25, CDCA5, MIR6726, SNORA38, ZNF487, TXNRD2, HMX2, IER3,
CD81, LINC02298, HNRNPR, ZNF436-AS1, RNU6-1262P, GPR132, COMT, MIR6784, CTXN1, TGFBR3L, SNAPC2, LENG1, SLC7A6, ZNF436, EEF2, HSPBP1, PPP6R1, BRSK1, CAPN1, KCTD21, USP35, B3GAT3, PCBP2-OT1, STRN3, LHX9,
FLII, TMC4, KIFC1, KLHDC4, DNAAF3, ZC3H11A, GSTM4, PIM3, ZNF23, RBCK1, RNU6-927P, RNU6-147P, PDE4C, TMUB1, CDC42BPB, MIR642A, UCKL1, SOAT2, NUDT14, IGF2BP1, KIF5A, MIR6821, RN7SKP213, OBSL1, STK11IP,
ZBED6, MIR4313, C1orf53, CLPX, NFKBIE, JAG2, AP4S1, NOTCH4, EEF1G, MYLK4, RN7SL549P, PRRC2A, S1PR5, WRNIP1, RN7SKP150, LTC4S, TRPT1, FERMT3, NUDT22, DNAJC4, LETM2, VEGFB, YBX2, RELL2, SACK1E,
HDAC3, UCK1, MVP, SNORD37, CBFA2T3, MIRLET7A3, MIR4763, MIRLET7B, MOV10, MARS1, PPP1R10, ATAT1, MBOAT7, MIR320E, PIK3R1, RNF157, UBALD2, MIR548AW, MDC1-AS1, TSEN34, LINC01703, CD63, GFI1B, MIEF2, FAM187B,
RNU6-1287P, PHF20, LINC00618, SLC12A9-AS1, TRIP6, MIR6875, SRRT, ATP2A1, SFT2D1, RARG, ZDHHC1, MRPS18B, SLC61A1, POLD4, POLG, LRFN1, CFD, RN7SL835P, TSC1, PPP1R18, PIP5K1C, KLHL12, RBMX, SNORD61, UQCC6,
RBM39, KIF22, INHA, TM7SF2, TDG, MFN2, USE1, EXOC3L2, RTN4RL2, LBX2, FASTK, PCDH1, FCMR, YWHAG, SCNN1D, GPT, ARAP3, LINC01451, INTS11, LFNG, CPTP, SPEM1, SNHG32, DIAPH1, SNCB,
MIR4281, EIF4E1B, EHMT2-AS1, HSPA9, SNORD63, SNORD63B, ATP2A1-AS1, LRRC8E, EML2-AS1, HDAC7, RNU2-17P, CA14, C1orf54, CXCR5, UCKL1-AS1, ETF1, AGPAT2, TEX14, RNVU1-34, RNU1-52P, RNU1-108P, ANP32E, LBX2-AS1, FARSA, TET3,
GPRIN1, CRABP2, CLDN7, CFAP91, ID3, PRKACA, SNORD48, ST6GALNAC6, GBGT1, DPM1, ADAMTSL4-AS1, RN7SL600P, RN7SL473P, ADAMTSL4, MIR4257, PRDX4, MIR6887, RAD51C, PPAN-P2RY11, DHX16, NRM, APH1A, RNA5SP463, PPAN, CDC34,
TRIM46, PSD2-AS1, MIR6747, PRR34, MCL1, ESYT2, DYNC2I1, TBXA2R, MFSD12, GIPC3, CACTIN-AS1, MOCS3, MOSPD3, CDKN2C, DOHH, SMIM24, FZR1, CRYBA2, FEV, LINC00608, CRK, GIP, SERTAD3, KRTCAP2, MIRLET7BHG,
ITGB7, HDGF, EFEMP2, PGPEP1, C1orf56, SP1, SP7, HMG20B, PRR34-AS1, LIN7B, SLC2A1-DT, PDAP1, BUD31, YPEL2, SLC2A1, MIR4638, TRIM7, LINC01962, TRIM41, SCYL1, FAF1, LAX1, HSPB7, CLCNKA, CLCNKB,
BRWD1, BRWD1-AS2, BRWD1-AS1, IFT46, ARCN1, RNU6-1157P, PHLDB1, PEDS1-UBE2V1, BTN1A1, MALAT1, CDC42BPG, PYGO2, PSMD5, PEDS1, ARPC1B, RN7SL744P, LAMA5, MIR4758, LAMA5-AS1, RNA5SP204, SLC1A5, MIR4729, TMEM151B, STAT6, PRMT5-AS1,
FARSA-AS1, ZNF775, RN7SL823P, KCTD7, AP1G1, ATXN1L, IST1, RNU6-131P, SLC2A4, DDIT4-AS1, DDIT4, CENPT, EDC4, BUB3, RBM23, RN7SL128P, SNORD52, RNU4-42P, PSD2, ZNF836, NUTF2, MIR330, RN7SL566P, LINC02212, MIR624,
REEP4, CSNK1G2-AS1, RGL2, SNORD92, PSD, FBXL15, CUEDC2, WDR90, RN7SL353P, ZNF787, CTC1, NOC2L, KLHL17, PLEKHN1, REPIN1, VANGL2, BICDL2, HCFC1R1, THOC6, MMP25, SNORD105, ATXN2, ATXN2-AS, GATD1, GLOD5,
GET1, FCSK, MYO1C, YIPF2, TIMM29, SMARCA4, MMP25-AS1, TAS1R3, PFAS, RNU6-776P, SLC33A2, AGAP2-AS1, PRR18, NRN1L, CDK5R2, ZNF213-AS1, MYL6, CABP4, MIR7155, CCDC88B, PCBP2, NUDT12, LINC02115, UBE2V1, NFKB2,
FNDC7, RN7SL186P, RHOC, TESK2, SNORD66, FAM131A, CCDC97, GPR152, ASGR1, CHD8, TOX4, DAPK3, RAB2B, MIR6780A, FXR2, CLDN6, SFXN3, MIR3125, ITPKC, LGALS2, RAB25, PDZD7, EIF4G1, TARBP1, PPP1R13L,
MIR4420, FOLR1, FOLR2, INPPL1, ACRBP, FXYD3, LLGL1, RPS16, PRDX5, TRMT112, CSAD, SHBG, FKBP2, ZNF740, BCDIN3D, NCKAP5L, BCDIN3D-AS1, POLR1G, GRIPAP1, CHRNE, C1QL4, RPS6KA4, RPL10, GOLGA6A, SRC,
DVL1, MIR6808, TFE3, TSPAN17, MIR6766, MRPL4, SUPT5H, NEURL4, PRR36, RPL41, ZC3H10, ESYT1, MYL6B, ECI1, H2BC10, CDT1, PUM2, RN7SL619P, SLC44A4, POP7, TRAF1, TTC33, POPDC2, PRKCA, KMT2D,
PRKAG1, PIK3R2, LMTK3, SULT2B1, LINC01786, TMEM269, PDCD1, COQ8B, RUNDC1, HDAC10, PTGES3L-AARSD1, ASPDH, NR4A1, PTGES3L, FANCC, TP53INP1, LINC00677, SPEM2, ZNHIT2, RNF227, PRDX2
